PMC4981436 F4
Homo sapiens, Enrichr library PFOCR Pathways 2023

Study: PMC4981436
Set type: genes read from a pathway figure of a published paper
Resource: https://pfocr.wikipathways.org/

Genes (9):
THRB, PPARA, RARG, THRA, PPARG, RARA, RARB, ESR1, RXRA
